negative regulation of hydrogen peroxide-mediated programmed cell death
Saccharomyces cerevisiae S288C, Gene Ontology annotations

Any process that stops, prevents or reduces the frequency, rate or extent of hydrogen peroxide-mediated programmed cell death.

Identifier: GO:1901299
Synonyms: down regulation of hydrogen peroxide-mediated programmed cell death; down-regulation of hydrogen peroxide-mediated programmed cell death; downregulation of hydrogen peroxide-mediated programmed cell death
Parent terms: is a negative regulation of programmed cell death; is a regulation of hydrogen peroxide-mediated programmed cell death
Regulates: negatively regulates hydrogen peroxide-mediated programmed cell death
Aspect: biological process
Evidence codes: IMP mutant phenotype

Genes annotated directly (1):
- DRE2 (electron carrier DRE2): involved in, IMP PMID:27178802
